Disease: DOWN SYNDROME CRITICAL REGION
Organism: Homo sapiens
Source: DisGeNET, all sources
Class: Disease or Syndrome
UMLS: C1860787

Score 0.1 to 0.3 (2):
RCAN1, DYRK1A

Score below 0.1, mostly text-mined (55):
- SIM2 (SIM bHLH transcription factor 2)
- APP (amyloid beta precursor protein)
- DSCAM (DS cell adhesion molecule)
- VEGFA (vascular endothelial growth factor A)
- RUNX1 (RUNX family transcription factor 1)
- ETS2 (ETS proto-oncogene 2, transcription factor)
- KCNJ6 (potassium inwardly rectifying channel subfamily J member 6)
- TTC3 (tetratricopeptide repeat domain 3)
- BACE1 (beta-secretase 1)
- BACE2 (beta-secretase 2)
- PIGP (phosphatidylinositol glycan anchor biosynthesis class P)
- FAM3B (FAM3 metabolism regulating signaling molecule B)
- ADRA1A (adrenoceptor alpha 1A)
- ADRA2B (adrenoceptor alpha 2B)
- BRS3 (bombesin receptor subtype 3)
- CBR1 (carbonyl reductase 1)
- CCR6 (C-C motif chemokine receptor 6)
- MAP3K8 (mitogen-activated protein kinase kinase kinase 8)
- EDNRA (endothelin receptor type A)
- ERG (ETS transcription factor ERG)
- FMR1 (fragile X messenger ribonucleoprotein 1)
- GAPDH (glyceraldehyde-3-phosphate dehydrogenase)
- GPR42 (G protein-coupled receptor 42)
- HLCS (holocarboxylase synthetase)
- HMGN1 (high mobility group nucleosome binding domain 1)
- KISS1 (KiSS-1 metastasis suppressor)
- MAPT (microtubule associated protein tau)
- NFATC1 (nuclear factor of activated T cells 1)
- CXCL12 (C-X-C motif chemokine ligand 12)
- SSTR4 (somatostatin receptor 4)
- SULT1E1 (sulfotransferase family 1E member 1)
- TNF (tumor necrosis factor)
- NSD2 (nuclear receptor binding SET domain protein 2)
- CHAF1B (chromatin assembly factor 1 subunit B)
- TNFRSF10D (TNF receptor superfamily member 10d)
- TNFRSF10C (TNF receptor superfamily member 10c)
- LPAR2 (lysophosphatidic acid receptor 2)
- DOP1B (DOP1 leucine zipper like protein B)
- KCNE2 (potassium voltage-gated channel subfamily E regulatory subunit 2)
- RCAN2 (regulator of calcineurin 2)
- DSCR4 (Down syndrome critical region 4)
- CXCR6 (C-X-C motif chemokine receptor 6)
- PDE10A (phosphodiesterase 10A)
- CIT (citron rho-interacting serine/threonine kinase)
- CYFIP1 (cytoplasmic FMR1 interacting protein 1)
- DICER1 (dicer 1, ribonuclease III)
- RIPPLY3 (ripply transcriptional repressor 3)
- BRWD1 (bromodomain and WD repeat domain containing 1)
- C21orf91 (chromosome 21 open reading frame 91)
- PACC1 (proton activated chloride channel 1)
- ACKR3 (atypical chemokine receptor 3)
- COL18A1 (collagen type XVIII alpha 1 chain)
- ERVH48-1 (endogenous retrovirus group 48 member 1, envelope)
- DSCR10 (Down syndrome critical region 10)
- MIR802 (microRNA 802)
